autosomal recessive nonsyndromic deafness 57
Mus musculus, Alliance of Genome Resources disease annotations

An autosomal recessive nonsyndromic deafness characterized by symmetric bilateral moderate to severe hearing loss that has material basis in homozygous or compound heterozygous mutation in the PDZD7 gene on chromosome 10q24.31.

Identifier: DOID:0111635
Synonyms: autosomal recessive deafness-57; DFNB57; HEARING LOSS, AUTOSOMAL RECESSIVE 57
Parent terms: is a autosomal recessive nonsyndromic deafness
Evidence codes: IEA electronic annotation

Associated genes (1):
- Pdzd7 (PDZ domain containing 7): implicated via orthology, IEA based on PDZD7 (Hsa)
